Organism: Saccharomyces cerevisiae
Source: YeastEnrichr library PPI Hubs BioGRID 2018
Set type: interaction partners of the named gene

Genes (54):
- CCR4 (CCR4-NOT core exoribonuclease subunit CCR4)
- COX14 (Cox14p)
- YIL177C (Y' element ATP-dependent helicase)
- POR1 (porin POR1)
- PUF2 (Puf2p)
- QCR6 (ubiquinol--cytochrome-c reductase subunit 6)
- LPD1 (dihydrolipoyl dehydrogenase)
- YEL076C (uncharacterized protein)
- COX2 (cytochrome c oxidase subunit 2)
- BI4 (intron-encoded RNA maturase bI4)
- COX1 (cytochrome c oxidase subunit 1)
- NUP157 (Nup157p)
- MTC5 (Mtc5p)
- YRF1-2 (Y' element ATP-dependent helicase protein 1 copy 2)
- RIP1 (ubiquinol--cytochrome-c reductase catalytic subunit RIP1)
- SCW4 (putative family 17 glucosidase)
- POM152 (Pom152p)
- COR1 (ubiquinol--cytochrome-c reductase subunit COR1)
- YRF1-3 (Y' element ATP-dependent helicase protein 1 copy 3)
- YRF1-6 (Y' element ATP-dependent helicase protein 1 copy 6)
- TPI1 (triose-phosphate isomerase TPI1)
- YRF1-5 (Y' element ATP-dependent helicase protein 1 copy 5)
- COA2 (Coa2p)
- COB (cytochrome b)
- COX6 (cytochrome c oxidase subunit VI)
- QCR2 (ubiquinol--cytochrome-c reductase subunit 2)
- KGD1 (alpha-ketoglutarate dehydrogenase KGD1)
- PUF3 (mRNA-binding protein PUF3)
- COX15 (Cox15p)
- SIR1 (Sir1p)
- COX5A (cytochrome c oxidase subunit Va)
- COA3 (Coa3p)
- COQ5 (2-hexaprenyl-6-methoxy-1,4-benzoquinone methyltransferase)
- YRF1-8 (Y' element ATP-dependent helicase protein 1 copy 8)
- COX4 (cytochrome c oxidase subunit IV)
- CYT1 (ubiquinol--cytochrome-c reductase catalytic subunit CYT1)
- NUP82 (linker nucleoporin NUP82)
- YLR464W (uncharacterized protein)
- MPT5 (Mpt5p)
- COA1 (Coa1p)
- NTO1 (Nto1p)
- CTR3 (high-affinity Cu transporter CTR3)
- ATP7 (F1F0 ATP synthase subunit d)
- NUP116 (FG-nucleoporin NUP116)
- SRP101 (signal recognition particle receptor subunit alpha)
- ASI3 (putative ubiquitin-protein ligase ASI3)
- NIC96 (linker nucleoporin NIC96)
- YNL208W (uncharacterized protein)
- MSS51 (Mss51p)
- ECM29 (Ecm29p)
- YRF1-1 (Y' element ATP-dependent helicase protein 1 copy 1)
- MIC60 (Mic60p)
- YEL076C-A (uncharacterized protein)
- YRF1-7 (Y' element ATP-dependent helicase protein 1 copy 7)

Set: SHY1
